Organism: Mus musculus
Source: MSigDB 2026.2.Mm, GO biological process

Members (56):
Esco2, Chmp7, Mcm8, Prkdc, Hltf, Brd2, Ezh2, Cbx5, Spi1, Vcpip1, Jak2, H4c1, Vrk1, Jarid2, Carm1, Sirt6, Vcp, Mrnip, Ep300, Fam47e, Cenpa, Spin1, Wapl, Tasor, Parp1,
Aurkb, Esr1, Cdk9, Lef1, Mms22l, Tnrc18, Pias4, Ercc6, Aplf, Rnf4, Cdk2, Mcm9, Kmt5a, Daxx, Brd3, Ints6, H2ac6, Plk1, Tonsl, Setd2, Zmynd8, Lemd2, Asf1a, Pphln1, Prkaca,
Prdm16, Parp2, Rad21, Uhrf1, Hpf1, Ints8

Gene list: GOBP_PROTEIN_LOCALIZATION_TO_CHROMATIN
protein localization to chromatin
Exact source: GO:0071168
